decreased rate of microtubule depolymerization behind moving spindle pole body
Schizosaccharomyces pombe, PomBase single-locus phenotype annotations

A cellular process phenotype observed in the vegetative growth phase of the life cycle in which depolymerization (i.e. removal of tubulin dimers) of microtubules extending behind a moving spindle pole body occurs at a lower rate, or speed, than normal.

Identifier: FYPO:0004975
Synonyms: decreased rate of backward-extending microtubule depolymerization; decreased rate of microtubule depolymerisation behind moving spindle pole body; decreased rate of microtubule depolymerization behind moving SPB; decreased rate of microtubule depolymerization behind moving spindle pole body during vegetative growth; reduced rate of microtubule depolymerization behind moving spindle pole body
Parent terms: is a decreased rate of microtubule depolymerization during vegetative growth

Genes whose perturbation gives this phenotype (1):
- alp4 (gamma tubulin complex GCP2 subunit Alp4): alp4-C(566-784) (partial_amino_acid_deletion, Overexpression, microscopy) PMID:16611238
